Primitive streak (PS)-like cell, Embryo
Mus musculus, CellMarker 2.0

Papers: Parallel Single-Cell RNA-Seq and Genetic Recording Reveals Lineage Decisions in Developing Embryoid Bodies. Cell reports 2020 (PMID 33027665)
Tissue: Embryo
Condition: normal

Marker genes (3):
- brachyury: experiment (PMID 33027665)
- Fgf8 (fibroblast growth factor 8): experiment (PMID 33027665)
- Wnt3 (WNT family member 3): experiment (PMID 33027665)
